Organism: Homo sapiens
Source: ChEA3 tissue library, innate immunity
Content: genes co-expressed with the factor in samples of this tissue

Co-expressed genes (300):
CRTAM, SACK1D, SLC25A39P2, AC005077.8, RP11-63N3.2, TRAV34, RP11-777B9.4, RP11-856M7.8, PRAMEF20, NUTF2P5, OFD1P5Y, NDUFA3P2, GS1-259H13.7, TRAJ39, SNRPCP19, GPR149, TRBJ1-1, RP11-417N10.5, C16orf78, TRAJ37, TRAV26-2, SEPTIN14P8, CRIPTOP6, APOOP5, GOLGA2P6,
AC079305.5, AC007790.4, HERC2P7, CTD-2561J22.1, RPSAP10, NRBF2P5, WDR82P1, NR2E3, FAM86KP, ATP5F1CP1, TRAT1, RP11-571F15.2, YY1P1, AC018463.4, RP11-1G11.2, NPM1P19, RAET1G, TRBJ1-3, RPL26P35, EPHA6, RP11-305B6.1, RP11-545M17.3, ZBED2, AC024937.6, VCAM1,
RP11-618P13.1, RP11-252P18.1, AC092798.2, GAPDHP24, MED12L, GPR19, GRHL3, TRBV7-3, AC006042.8, TRBJ1-4, TAS2R64P, TRAV21, TRBJ1-2, MAP2K4P1, ZBTB21, CTD-2218G20.1, TIGIT, SEPTIN14P19, CYP2F1, AC017083.2, BPIFB9P, ANO3, BICDL1, BX255923.2, TRGV10,
RP4-778K6.1, RPS26P8, GABRR3, FOXP3, RPL7AP34, RFESD, HNRNPKP3, AC092835.2, RP4-742C19.12, MEP1B, TRGJ1, TRGJ2, RP11-69H7.2, TRAJ31, TRBJ1-6, RPL23AP24, PSMC1P11, TNFRSF9, AC008694.2, SPDYE4, RP11-1079J22.1, EEF1A1P26, EBLN2, SLC7A5P1, POLR3A,
PRKCQ, APOH, RP11-493L12.6, SEC24B, NUCLEOLINP1, AC007000.10, RP1-168P16.3, DESI2, DUTP6, MST1L, BMS1P8, CTD-2501B8.5, KRABD3, RPL4P1, ASB2, SLC9A2, TTC32, RP11-114H23.3, GNG8, NMB, RPS7P11, TMEM70, NUFIP1, EXOSC10, TYW1B,
FAM177B, CYCS, GEM, ZNF407, AC019050.1, C3orf49, TOPORS, MIS12, AQP5, URGCP-MRPS24, AQP2, GABRR1, APOBEC3G, KLRC1, HOXB2, PLPP5, CLPS, RP11-317N8.4, KRT8P46, CYP2F2P, ADRB3, RP3-467N11.2, MPZL3, NKG7, FABP5P1,
ARRDC5, PRKCH, EIF2AK3, SURF4, RP11-646D13.1, RP11-327P2.7, AAGAB, CLDND1, TP53AIP1, SDHAP2, PRPSAP2, GARIN2, RP3-348I23.3, TBC1D26, ZBTB1, RP11-477G18.1, CD96, CEP76, DDX47, DRC7, TMEM161A, RP11-63P12.2, RAET1K, RP11-13A1.2, LRRC37A15P,
NPM1P6, TRBC1, GPKOW, SNRPEP4, PDXDC2P, SUMO4, TTC5, YWHAQP6, PRSS16, XAGE5, PTBP1, WFDC12, NPM1P17, GOLGA6A, TEX22, CNIH1, GPR171, MAB21L2, AC013264.1, SAP130, AHI1, LAT, FAM86EP, LIPN, KLHL29,
EDN1, ZFP3, ICOS, MON1A, UGT1A1, ITGAL, HNRNPKP1, CEP95, PAG1, MARK3P3, CCDC60, COLEC11, TPI1P1, CWC25, SAE1, JOSD1, AF001550.9, KPNA1, DOLPP1, AP000304.12, PARD6G, GGACT, KARS1P3, RPL23AP93, DNTTIP2,
SLC5A1, RP11-261B23.1, SMC1B, ULBP1, KRT4, THAP1, HMCES, RP11-119H12.1, MCHR2, TRPV6, ARC, CCDC142, AC005777.3, RP11-621K7.1, NPM1P24, RPL23AP37, PMS2P5, ARID3B, ULK4, PPIAP17, RGL4, TRMO, HSP90AA4P, ACTMAP, SMG8,
FHIP2A, FAS, AEBP2, ARMCX6, IP6K1, MCF2, PRF1, ESRP1, CXCR3, AAR2, NOS2P3, TNFSF15, NEURL4, AFTPH, ZC4H2, AC069257.6, SLC19A2, SPEF2, HSPD1P6, RP5-1021I20.4, TPT1P1, SBDSP1, RP11-43D4.2, RP11-561B11.2, PPP1R2,
LIN52, RPL12P8, AC006153.3, CXorf65, DBH, TM4SF1, WDR20, SCML1, RP11-193H5.2, TUBA4A, LONRF3, SLC12A4, RP11-134G8.6, RP11-157E21.3, AC005251.3, NPM1P29, PRSS8, GNGT1, RGCC, CNTF, ZBTB2, KCNT1, MTOR, RP11-419C5.2, RP11-480I12.9

Transcription factor: SOX15 (SRY-box transcription factor 15)
